Organism: Homo sapiens
Source: Harmonizome dataset HMDB Metabolites of Enzymes
Set type: metabolite
Association: protein-metabolite associations by manual literature curation
Measurement: association by literature curation

Genes (34):
APOA1, APOA4, APOA5, APOB, APOC3, APOE, CD36, CEL, CES1, CETP, CPT1A, CPT1B, CPT2, DGAT1, DGAT2, LIPA, LIPC, LIPE, LIPF, LIPG, LPL, MGLL, MOGAT1, MOGAT2, MOGAT3,
MTTP, P4HB, PLB1, PNLIP, PNLIPRP1, PNLIPRP2, PNPLA3, PNPLA4, SLC27A1

Gene list: TG(20:3(5Z,8Z,11Z)/22:5(4Z,7Z,10Z,13Z,16Z)/20:3(5Z,8Z,11Z))
Link: http://www.hmdb.ca/metabolites/HMDB51265
